GO term: B cell differentiation
Species: Sus scrofa
Database: Gene Ontology annotations
Description: The process in which a precursor cell type acquires the specialized features of a B cell. A B cell is a lymphocyte of B lineage with the phenotype CD19-positive and capable of B cell mediated immunity.
Identifier: GO:0030183
Synonyms: B lymphocyte differentiation; B-cell differentiation; B-lymphocyte differentiation
Parent terms: is a lymphocyte differentiation; is a B cell activation
Child terms with annotated genes: immature B cell differentiation (8); mature B cell differentiation (12)
Aspect: biological process
Evidence codes: IBA biological aspect of ancestor; IEA electronic annotation; ISS sequence or structural similarity

Genes annotated directly (4):
- RAG1 (recombination activating 1): involved in, IEA; ISS
- SLC39A7 (solute carrier family 39 member 7): involved in, IEA; ISS
- CD79A (CD79a molecule): involved in, IBA; IEA
- TPD52 (tumor protein D52): involved in, IBA; IEA

Genes annotated directly: involved in, IEA (18):
FLT3LG, RABL3, SMC2, GPS2, DCAF1, IKZF3, CDH17, PLCG2, CEBPG, MS4A1, SMC4, ADGRG3, LYL1, ZBTB7A, FNIP1, SLC25A5, ADAM17, NHEJ1

Genes annotated directly: involved in, IBA (4):
FLT3 KIT TMIGD2 CD79B

Further genes annotated to more specific terms (17):
ATM ATP11C DLL1 DOCK10 GPR183 IL21 IRF2BP2 LFNG LRRC8A MFNG NFKBIZ PHF14 POU2AF1 PTK2B RAG2 SPIB ST3GAL1
